# protein insertion into membrane

Organism: Homo sapiens
Source: Gene Ontology annotations
Aspect: biological process
Evidence codes: IBA biological aspect of ancestor; IDA direct assay; IEA electronic annotation; ISS sequence or structural similarity; TAS traceable author statement

The process that results in the incorporation of a protein into a biological membrane. Incorporation in this context means having some part or covalently attached group that is inserted into the the hydrophobic region of one or both bilayers.

Genes annotated directly (9):
- RTP1 (receptor transporter protein 1): involved in, IDA PMID:15550249; IBA
- RTP3 (receptor transporter protein 3): involved in, IBA
- SYT1 (synaptotagmin 1): involved in, IEA
- RTP2 (receptor transporter protein 2): involved in, IDA PMID:15550249; IBA
- RTP4 (receptor transporter protein 4): involved in, IBA
- EGFR (epidermal growth factor receptor): involved in, TAS PMID:12435727
- GRIN3B (glutamate ionotropic receptor NMDA type subunit 3B): involved in, IEA; ISS PMID:11735224
- RTP5 (receptor transporter protein 5 (putative)): involved in, IBA
- REEP1 (receptor accessory protein 1): involved in, IDA PMID:15550249

Further genes annotated to more specific terms (51):
- GET4 (guided entry of tail-anchored proteins factor 4)
- COX18 (cytochrome c oxidase assembly factor COX18)
- NCLN (nicalin)
- RAB5IF (RAB5 interacting factor)
- SEC61A1 (SEC61 translocon subunit alpha 1)
- EMC4 (ER membrane protein complex subunit 4)
- MTX1 (metaxin 1)
- WDR83OS (WD repeat domain 83 opposite strand)
- MTCH2 (mitochondrial carrier 2)
- WNK1 (WNK lysine deficient protein kinase 1)
- EMC3 (ER membrane protein complex subunit 3)
- TMEM126A (transmembrane protein 126A)
- MTX2 (metaxin 2)
- NOMO3 (NODAL modulator 3)
- GET1 (guided entry of tail-anchored proteins factor 1)
- EMC10 (ER membrane protein complex subunit 10)
- TRAM1L1 (translocation associated membrane protein 1 like 1)
- NOMO1 (NODAL modulator 1)
- UBL4A (ubiquitin like 4A)
- TOMM7 (translocase of outer mitochondrial membrane 7)
- MTX3 (metaxin 3)
- BAG6 (BAG cochaperone 6)
- TOMM22 (translocase of outer mitochondrial membrane 22)
- EMC8 (ER membrane protein complex subunit 8)
- TMEM147 (transmembrane protein 147)
- EMC7 (ER membrane protein complex subunit 7)
- TOMM6 (translocase of outer mitochondrial membrane 6)
- EMC6 (ER membrane protein complex subunit 6)
- MOAP1 (modulator of apoptosis 1)
- OXA1L (OXA1L mitochondrial inner membrane insertase)
- NOMO2 (NODAL modulator 2)
- MAL (mal, T cell differentiation protein (MAL blood group))
- SAMM50 (SAMM50 sorting and assembly machinery component)
- EMC2 (ER membrane protein complex subunit 2)
- CCDC47 (coiled-coil domain containing 47)
- CAMLG (calcium modulating ligand)
- TRAM1 (translocation associated membrane protein 1)
- TOMM5 (translocase of outer mitochondrial membrane 5)
- TMCO1 (transmembrane and coiled-coil domains 1)
- MMGT1 (membrane magnesium transporter 1)
- SGTA (small glutamine rich tetratricopeptide repeat co-chaperone alpha)
- TOMM40 (translocase of outer mitochondrial membrane 40)
- TOMM20 (translocase of outer mitochondrial membrane 20)
- MTCH1 (mitochondrial carrier 1)
- MAIP1 (matrix AAA peptidase interacting protein 1)
- BCS1L (BCS1 ubiquinol-cytochrome c reductase complex chaperone)
- GET3 (guided entry of tail-anchored proteins factor 3, ATPase)
- EMC1 (ER membrane protein complex subunit 1)
- TRAM2 (translocation associated membrane protein 2)
- EMC9 (ER membrane protein complex subunit 9)
- TOMM70 (translocase of outer mitochondrial membrane 70)

Identifier: GO:0051205
Synonyms: integral membrane protein localization; integral membrane protein positioning; membrane protein localization; membrane protein positioning; protein-membrane insertion
Parent terms: is a establishment of protein localization to membrane; part of intracellular protein localization; part of membrane organization
Child terms with annotated genes: protein insertion into ER membrane (31); protein insertion into mitochondrial membrane (19); protein insertion into plasma membrane (1)
